Organism: Homo sapiens
Source: Harmonizome dataset DisGeNET Gene-Disease Associations
Set type: disease
Association: gene-disease associations curated from genetic association studies
Measurement: genetic association by data aggregation from genome-wide association and other genetic association studies

Genes (7):
SARDH, SDHB, SDHC, SDHD, SDS, SORD, VHL

Set: Carotid Body Paraganglioma
Link: https://www.disgenet.org/browser/0/1/0/C0007279
